Set: PC(20:3(8Z,11Z,14Z)/18:3(6Z,9Z,12Z))
Species: Homo sapiens
Database: Harmonizome dataset HMDB Metabolites of Enzymes
Link: http://www.hmdb.ca/metabolites/HMDB08403
Set type: metabolite
Association: protein-metabolite associations by manual literature curation
Measurement: association by literature curation

Genes (77):
- CHKA (choline kinase alpha)
- LPCAT3 (lysophosphatidylcholine acyltransferase 3)
- PLA2G4C (phospholipase A2 group IVC)
- PITPNM2 (phosphatidylinositol transfer protein membrane associated 2)
- PLA2G4F (phospholipase A2 group IVF)
- PLSCR3 (phospholipid scramblase 3)
- LPCAT2 (lysophosphatidylcholine acyltransferase 2)
- LCAT (lecithin-cholesterol acyltransferase)
- PLA2G4E (phospholipase A2 group IVE)
- PLA2G4A (phospholipase A2 group IVA)
- PITPNB (phosphatidylinositol transfer protein beta)
- PEBP1 (phosphatidylethanolamine binding protein 1)
- PLSCR1 (phospholipid scramblase 1)
- PLD6 (phospholipase D family member 6)
- PLA2G2F (phospholipase A2 group IIF)
- PLB1 (phospholipase B1)
- ATP11A (ATPase phospholipid transporting 11A)
- PLSCR2 (phospholipid scramblase 2)
- PLSCR5 (phospholipid scramblase family member 5)
- ATP8B1 (ATPase phospholipid transporting 8B1)
- SGMS1 (sphingomyelin synthase 1)
- ATP8B2 (ATPase phospholipid transporting 8B2)
- PLA2G2A (phospholipase A2 group IIA)
- PITPNM1 (phosphatidylinositol transfer protein membrane associated 1)
- ATP8B4 (ATPase phospholipid transporting 8B4 (putative))
- PLA2G6 (phospholipase A2 group VI)
- ABCB4 (ATP binding cassette subfamily B member 4)
- ATP10D (ATPase phospholipid transporting 10D (putative))
- PLA2G15 (phospholipase A2 group XV)
- PLA2G2C (phospholipase A2 group IIC)
- PEMT (phosphatidylethanolamine N-methyltransferase)
- MOGAT2 (monoacylglycerol O-acyltransferase 2)
- PLA2G12B (phospholipase A2 group XIIB)
- BDH1 (3-hydroxybutyrate dehydrogenase 1)
- PCTP (phosphatidylcholine transfer protein)
- PCYT1B (phosphate cytidylyltransferase 1B, choline)
- PITPNM3 (PITPNM family member 3)
- PLD1 (phospholipase D1)
- ATP10A (ATPase phospholipid transporting 10A (putative))
- PLA2G10 (phospholipase A2 group X)
- SGMS2 (sphingomyelin synthase 2)
- PITPNA (phosphatidylinositol transfer protein alpha)
- PLD4 (phospholipase D family member 4)
- SCGB1A1 (secretoglobin family 1A member 1)
- PEBP4 (phosphatidylethanolamine binding protein 4)
- CEPT1 (choline/ethanolamine phosphotransferase 1)
- PLTP (phospholipid transfer protein)
- PLA2G4D (phospholipase A2 group IVD)
- PCYT1A (phosphate cytidylyltransferase 1A, choline)
- PLSCR4 (phospholipid scramblase 4)
- PLA2G2E (phospholipase A2 group IIE)
- PNPLA6 (patatin like domain 6, lysophospholipase)
- CLC (Charcot-Leyden crystal galectin)
- ATP8A2 (ATPase phospholipid transporting 8A2)
- ATP10B (ATPase phospholipid transporting 10B (putative))
- PLCD3 (phospholipase C delta 3)
- ARFGAP1 (ARF GTPase activating protein 1)
- PLA2G3 (phospholipase A2 group III)
- ATP8B3 (ATPase phospholipid transporting 8B3)
- ATP8A1 (ATPase phospholipid transporting 8A1)
- PLD2 (phospholipase D2)
- LYPLA2 (lysophospholipase 2)
- ATP11C (ATPase phospholipid transporting 11C (ATP11C blood group))
- LRAT (lecithin retinol acyltransferase)
- PLA2G2D (phospholipase A2 group IID)
- PLD3 (phospholipase D family member 3)
- PLA2G1B (phospholipase A2 group IB)
- PTDSS1 (phosphatidylserine synthase 1)
- PLA2G5 (phospholipase A2 group V)
- PLA2G4B (phospholipase A2 group IVB)
- LPCAT1 (lysophosphatidylcholine acyltransferase 1)
- ATP11B (ATPase phospholipid transporting 11B (putative))
- LYPLA1 (lysophospholipase 1)
- PLA2G12A (phospholipase A2 group XIIA)
- ATP9A (ATPase phospholipid transporting 9A)
- APOA5 (apolipoprotein A5)
- CHPT1 (choline phosphotransferase 1)
